transporter complex
Homo sapiens, Harmonizome dataset GO Cellular Component Annotations 2015

A protein complex facilitating transport of molecules (proteins, small molecules, nucleic acids) into, out of or within a cell, or between cells. (Gene Ontology, GO_1990351)

Link: http://amigo.geneontology.org/amigo/term/GO:1990351
Set type: cellular component

Genes (305):
ABCA2 ABCA7 ABCB6 ABCB8 ABCC8 ABCC9 ABCD4 ABCF2 ABCG5 ABCG8 ABHD12 ABHD6 AKAP6 AKAP9 ANO1 ANO2 ANO6 ATP12A ATP1A1 ATP1A2 ATP1A3 ATP1A4 ATP1B1 ATP1B2 ATP1B3
ATP1B4 ATP2A1 ATP4B BCS1L BEST1 BEST2 BEST3 BEST4 CACNA1A CACNA1B CACNA1C CACNA1D CACNA1E CACNA1F CACNA1G CACNA1H CACNA1I CACNA1S CACNA2D1 CACNA2D2 CACNA2D3 CACNA2D4 CACNB1 CACNB2 CACNB3
CACNB4 CACNG1 CACNG2 CACNG3 CACNG4 CACNG5 CACNG6 CACNG7 CACNG8 CAMK2D CASQ2 CATSPER1 CATSPER2 CATSPER3 CATSPER4 CATSPERB CATSPERD CATSPERE CATSPERG CFTR CHRNA1 CHRNA10 CHRNA2 CHRNA3 CHRNA4
CHRNA5 CHRNA6 CHRNA9 CHRNB1 CHRNB2 CHRNB3 CHRNB4 CHRND CHRNE CHRNG CLCC1 CLCN1 CLCN2 CLCNKA CLCNKB CLIC1 CLIC2 CLIC3 CLIC4 CLIC5 CLIC6 CNGA3 CNGB1 CNGB3 CNIH2
CNIH3 CNTN2 CNTNAP1 CNTNAP2 CPT1C CTTN DLG1 DLG2 DLG3 DLG4 DPP6 EPS8 FKBP1B FXYD1 FXYD2 FXYD3 GABRA1 GABRA2 GABRA3 GABRA4 GABRA5 GABRA6 GABRB1 GABRB2 GABRB3
GABRD GABRE GABRG1 GABRG2 GABRG3 GABRP GABRQ GABRR1 GABRR2 GABRR3 GLRA1 GLRA2 GLRA3 GLRA4 GLRB GM2A GRIA1 GRIA2 GRIA3 GRIA4 GRID1 GRID2 GRIK1 GRIK2 GRIK3
GRIK4 GRIK5 GRIN1 GRIN2A GRIN2B GRIN2C GRIN2D GRIN3A GRIN3B HCN2 HERPUD1 HSPA2 KCNA1 KCNA10 KCNA2 KCNA3 KCNA4 KCNA5 KCNA6 KCNA7 KCNAB1 KCNAB2 KCNB1 KCNB2 KCNC1
KCNC2 KCNC3 KCNC4 KCND1 KCND2 KCND3 KCNE1 KCNE2 KCNE3 KCNE5 KCNF1 KCNG1 KCNG2 KCNG3 KCNG4 KCNH1 KCNH2 KCNH4 KCNH5 KCNIP1 KCNIP2 KCNIP3 KCNIP4 KCNJ1 KCNJ11
KCNJ14 KCNJ16 KCNJ2 KCNJ3 KCNJ4 KCNJ5 KCNJ6 KCNJ8 KCNK1 KCNK2 KCNK4 KCNK6 KCNMA1 KCNMB1 KCNMB2 KCNMB3 KCNMB4 KCNN1 KCNN4 KCNQ1 KCNQ2 KCNQ3 KCNQ4 KCNQ5 KCNS1
KCNS2 KCNS3 KCNT1 KCNT2 KCNU1 KCNV1 KCNV2 LRRC26 LRRC8A LRRTM4 MCU MCUB MICU1 MICU2 MT-CYB NETO1 NETO2 NLGN1 NOS1 NOS1AP OLFM1 OLFM2 OLFM3 PDE4B PDE4D
PKD1L1 PKD1L3 PKD2L1 PLN PORCN PPM1A PRKACA PTK2B PTPA RYR2 SACM1L SCN10A SCN11A SCN1A SCN1B SCN2A SCN2B SCN3A SCN3B SCN4A SCN4B SCN5A SCN7A SCN8A SCN9A
SCNN1A SCNN1B SCNN1G SESTD1 SHANK1 SHANK2 SHISA6 SHISA9 SLC26A6 SLC9A1 SMDT1 STXBP5 TIMM10 TIMM10B TIMM13 TIMM8B TIMM9 TRDN TRPC4 TRPC5 TTYH1 TTYH2 TTYH3 UQCR10 UQCRB
UQCRC1 UQCRC2 UQCRFS1 VWC2 VWC2L
